GO term: RNA polymerase II transcription initiation surveillance
Species: Macaca mulatta
Database: Gene Ontology annotations
Description: A process that promotes premature RNA polymerase II transcription termination of transcripts that are unfavorably configured for transcriptional elongation by releasing RNA polymerase II from bound DNA or promoting RNA polymerase II degradation.
Identifier: GO:0160240
Parent terms: is a nuclear RNA surveillance; part of transcription initiation at RNA polymerase II promoter
Aspect: biological process
Evidence codes: IBA biological aspect of ancestor; IEA electronic annotation

Genes annotated directly (4):
- INTS1 (integrator complex subunit 1): involved in, IBA; IEA
- INTS2 (integrator complex subunit 2): involved in, IBA
- INTS4 (integrator complex subunit 4): involved in, IBA; IEA
- INTS7 (integrator complex subunit 7): involved in, IBA; IEA

Genes annotated directly: involved in, IEA (14):
INTS3, INTS11, INTS13, INTS5, INTS14, INTS15, ARMC5, INTS8, PPP2R1A, INTS12, INTS9, RBX1, INTS10, INTS6
